GO term: cyclic nucleotide catabolic process
Species: Xenopus tropicalis
Database: Gene Ontology annotations
Description: The chemical reactions and pathways resulting in the breakdown of a cyclic nucleotide, a nucleotide in which the phosphate group is in diester linkage to two positions on the sugar residue.
Identifier: GO:0009214
Synonyms: cyclic nucleotide breakdown; cyclic nucleotide catabolism; cyclic nucleotide degradation
Parent terms: is a nucleotide catabolic process; is a cyclic nucleotide metabolic process
Child terms with annotated genes: cAMP catabolic process (6); cGMP catabolic process (3)
Aspect: biological process
Evidence codes: IEA electronic annotation

Genes annotated directly (1):
- cnp (2',3'-cyclic nucleotide 3' phosphodiesterase): acts upstream of or within, IEA

Further genes annotated to more specific terms (9):
pde2a, pde4a, pde4b, pde4c, pde4d, pde8a, pde8b, pde9a, pde9al
